Organism: Mus musculus
Source: MSigDB 2026.2.Mm, GO biological process

Members (157):
Ttll12, Atg5, Ppp3cb, Itch, Irgm2, Dhx58, Traf3ip1, Oas3, Nt5c2, Eif4e2, Rnf26, Sh2d1b2, Fbxo38, Cep63, Gfer, Irgm1, Igf2, Ltf, Parp1, Serpinb9e, Oas1a, Nlrp4e, Pcbp2, Ufl1, Igtp,
Inpp5d, Muc4, Samhd1, Ranbp2, Nfkbil1, Aurkb, Drd2, Ptpn6, Klrd1, Havcr2, Tyro3, Fam3a, Fgl2, A2m, Atg12, Ywhaz, Nlrp4c, Gigyf2, Ahr, Sfn, Nlrc3, Dnaja3, Foxp3, Parp14, Cnot7,
Sirpa, 4930438A08Rik, Ilrun, Lao1, Oas1d, Adar, Ddx39a, Ywhag, Otop1, Serpinb9b, Nectin2, Klre1, Stat2, Tnfaip3, Oas1f, Susd4, Tigit, Lyar, Tap2, Dtx4, Cd274, Lgals9, Frk, Ccr1, Clec2d,
Pparg, Mtor, Serping1, Usp15, Serpinb9f, Tarbp2, Mcoln1, Arg1, Lag3, Nlrp4b, Mmp12, Nlrp4a, Il4i1, Mapkbp1, Dcst1, Ifi207, Serpinb9d, Trim38, Slamf8, Mul1, Arg2, Smpdl3b, Trafd1, Cd96, Acod1,
Ythdf3, Prdx2, Usp18, Nlrc5, Zdhhc18, Arrb2, C1qbp, Nlrx1, Serpinb9c, Ppm1b, Mapk3, Ythdf2, Rnf26rt, Nlrp4f, Ptpn2, Nectin4, Nmi, Sh2d1b1, Grn, Vsig4, Prdm1, Tgfb1, Serpinb9g, Serpinb9, Cactin,
Oas1h, Pim1, Grb2, Mettl3, Pten, Isg15, Trib1, Trex1, Dusp10, Klhl22, Defb21, Ins1, Pvr, Oas1c, Htra1, Smim30, Clec12b, Crk, Irak3, Trim21, Pdcd1, Oas1e, Ins2, Usp38, Klrb1b,
Prkaa1, Serpinb9h, Tap1, Usp5, Ceacam1, Rps19, Banf1

Set: GOBP_NEGATIVE_REGULATION_OF_RESPONSE_TO_BIOTIC_STIMULUS
negative regulation of response to biotic stimulus
Exact source: GO:0002832
